# hexose metabolic process

Organism: Homo sapiens
Source: Harmonizome dataset GO Biological Process Annotations 2023
Set type: biological process
Association: gene-biological process associations from curated gene annotations
Measurement: association by literature curation

The chemical reactions and pathways involving a hexose, any monosaccharide with a chain of six carbon atoms in the molecule. (Gene Ontology, GO_0019318)

Genes (46):
ADIPOQ, ADPGK, ALDOA, ALDOB, ALDOC, APOD, BRAT1, BRS3, CHST1, CHST15, DCXR, FBP1, FPGT, FUCA1, FUCA2, FUOM, G6PD, GAA, GALK1, GALK2, GALM, GALT, GCK, GDPGP1, GHRL,
H6PD, HECTD4, HK1, HK2, HK3, HKDC1, IRS2, KCNJ11, KHK, KHSRP, OAS1, OMA1, PCK1, PGM1, PMM1, PMM2, PPARD, SLC35A2, SLC37A4, SORD, TFAP2B

Link: http://amigo.geneontology.org/amigo/term/GO_0019318
